GO term: guanidinobutyrase activity
Species: Gallus gallus
Database: Gene Ontology annotations
Description: Catalysis of the reaction: 4-guanidinobutanoate + H2O = 4-aminobutanoate + urea.
Identifier: GO:0047971
Parent terms: is a hydrolase activity, acting on carbon-nitrogen (but not peptide) bonds, in linear amidines
Aspect: molecular function
Evidence codes: IBA biological aspect of ancestor; IEA electronic annotation

Genes annotated directly (1):
- AGMAT (agmatinase): enables, IBA; IEA
